T-helper 17 cell lineage commitment
Macaca mulatta, Gene Ontology annotations

The process in which a CD4-positive, alpha-beta T cell becomes committed to becoming a T-helper 17 cell, a CD4-positive, alpha-beta T cell with the phenotype RORgamma-t-positive that produces IL-17.

Identifier: GO:0072540
Synonyms: T-helper 17 cell fate commitment; Th17 cell lineage commitment; Th17 fate commitment
Parent terms: is a T-helper cell lineage commitment; part of T-helper 17 cell differentiation
Aspect: biological process
Evidence codes: IEA electronic annotation; ISS sequence or structural similarity

Genes annotated directly (4):
- IL6 (interleukin 6): involved in, IEA; ISS
- SLAMF6 (SLAM family member 6): involved in, IEA
- BATF (basic leucine zipper ATF-like transcription factor): involved in, IEA
- IRF4 (interferon regulatory factor 4): involved in, IEA
